# positive regulation of intracellular mRNA localization

Organism: Homo sapiens
Source: miEAA, miRPathDB GO Biological process mature

microRNAs (3):
- hsa-miR-27a-3p
- hsa-miR-27b-3p
- hsa-miR-548at-5p
